Organism: Homo sapiens
Source: Enrichr library lncHUB lncRNA Co-Expression
Set type: genes whose expression correlates most with the named gene across public RNA-seq samples
Resource: https://amp.pharm.mssm.edu/lnchub/

Genes (100):
- A1BG (alpha-1-B glycoprotein)
- A1CF (APOBEC1 complementation factor)
- ABCC6 (ATP binding cassette subfamily C member 6)
- ABCG8 (ATP binding cassette subfamily G member 8)
- ACBD4 (acyl-CoA binding domain containing 4)
- ACSM5 (acyl-CoA synthetase medium chain family member 5)
- ADH1A (alcohol dehydrogenase 1A (class I), alpha polypeptide)
- AGXT (alanine--glyoxylate aminotransferase)
- ALB (albumin)
- AMBP (alpha-1-microglobulin/bikunin precursor)
- ANG (angiogenin)
- ANGPTL3 (angiopoietin like 3)
- APCS (amyloid P component, serum)
- APOC1 (apolipoprotein C1)
- APOC2 (apolipoprotein C2)
- APOC4 (apolipoprotein C4)
- APOC4-APOC2 (APOC4-APOC2 readthrough (NMD candidate))
- APOH (apolipoprotein H)
- ARG1 (arginase 1)
- ASGR1 (asialoglycoprotein receptor 1)
- ASGR2 (asialoglycoprotein receptor 2)
- C4A (complement C4A (Chido/Rodgers blood group))
- C4B (complement C4B (Chido/Rodgers blood group))
- C4BPB (complement component 4 binding protein beta)
- C5 (complement C5)
- C6 (complement C6)
- C8A (complement C8 alpha chain)
- C8B (complement C8 beta chain)
- C8G (complement C8 gamma chain)
- CA5A (carbonic anhydrase 5A)
- CFB (complement factor B)
- CFH (complement factor H)
- CFHR1 (complement factor H related 1)
- CFHR2 (complement factor H related 2)
- CFI (complement factor I)
- CPB2 (carboxypeptidase B2)
- CPN2 (carboxypeptidase N subunit 2)
- CREB3L3 (cAMP responsive element binding protein 3 like 3)
- F11 (coagulation factor XI)
- F12 (coagulation factor XII)
- F13B (coagulation factor XIII B chain)
- F2 (coagulation factor II, thrombin)
- F7 (coagulation factor VII)
- F9 (coagulation factor IX)
- FAH (fumarylacetoacetate hydrolase)
- FGA (fibrinogen alpha chain)
- FGB (fibrinogen beta chain)
- FGL1 (fibrinogen like 1)
- FTCD (formimidoyltransferase cyclodeaminase)
- GAMT (guanidinoacetate N-methyltransferase)
- GCKR (glucokinase regulator)
- GOLT1A (golgi transport 1A)
- HAAO (3-hydroxyanthranilate 3,4-dioxygenase)
- HAO1 (hydroxyacid oxidase 1)
- HJV (hemojuvelin BMP co-receptor)
- HMGCL (3-hydroxy-3-methylglutaryl-CoA lyase)
- HP (haptoglobin)
- HPR (haptoglobin-related protein)
- HPX (hemopexin)
- HSD17B6 (hydroxysteroid 17-beta dehydrogenase 6)
- ITIH1 (inter-alpha-trypsin inhibitor heavy chain 1)
- ITIH3 (inter-alpha-trypsin inhibitor heavy chain 3)
- ITIH4 (inter-alpha-trypsin inhibitor heavy chain 4)
- KLKB1 (kallikrein B1)
- LEAP2 (liver enriched antimicrobial peptide 2)
- LRG1 (leucine rich alpha-2-glycoprotein 1)
- MASP2 (MBL associated serine protease 2)
- MAT1A (methionine adenosyltransferase 1A)
- MLXIPL (MLX interacting protein like)
- MST1 (macrophage stimulating 1)
- MTARC2 (mitochondrial amidoxime reducing component 2)
- MTHFS (methenyltetrahydrofolate synthetase)
- NR1H4 (nuclear receptor subfamily 1 group H member 4)
- PIPOX (pipecolic acid and sarcosine oxidase)
- PLA2G12B (phospholipase A2 group XIIB)
- PLG (plasminogen)
- PLGLB1 (plasminogen like B1)
- PLGLB2 (plasminogen like B2)
- PON1 (paraoxonase 1)
- PROC (protein C, inactivator of coagulation factors Va and VIIIa)
- RBP4 (retinol binding protein 4)
- RGN (regucalcin)
- RIDA (reactive intermediate imine deaminase A)
- SAA4 (serum amyloid A4, constitutive)
- SARDH (sarcosine dehydrogenase)
- SERPINA1 (serpin family A member 1)
- SERPINA10 (serpin family A member 10)
- SERPINA11 (serpin family A member 11)
- SERPINA2 (serpin family A member 2 (gene/pseudogene))
- SERPINC1 (serpin family C member 1)
- SERPIND1 (serpin family D member 1)
- SERPINF2 (serpin family F member 2)
- SLC13A5 (solute carrier family 13 member 5)
- SLC27A5 (solute carrier family 27 member 5)
- SLC2A2 (solute carrier family 2 member 2)
- TFR2 (transferrin receptor 2)
- THPO (thrombopoietin)
- UPB1 (beta-ureidopropionase 1)
- VTN (vitronectin)
- WHR1 (winged helix repair factor 1)

Gene list: C4B-AS1
